# Golgi lumen acidification (GO:0061795)

Organism: Homo sapiens
Source: miEAA, GO Annotations indirect mature

microRNAs (208):
hsa-miR-30c-1-3p, hsa-miR-6846-5p, hsa-miR-6499-3p, hsa-miR-8085, hsa-miR-4735-5p, hsa-miR-564, hsa-miR-6849-3p, hsa-miR-1915-3p, hsa-miR-484, hsa-miR-6780a-5p, hsa-miR-219b-3p, hsa-miR-4640-3p, hsa-miR-548ap-3p, hsa-miR-3195, hsa-miR-196a-5p, hsa-miR-6797-5p, hsa-miR-601, hsa-miR-1827, hsa-miR-3190-5p, hsa-miR-650, hsa-miR-486-3p, hsa-miR-3614-5p, hsa-miR-6165, hsa-miR-138-1-3p, hsa-miR-3155a,
hsa-miR-6799-5p, hsa-miR-30b-3p, hsa-miR-4425, hsa-miR-361-5p, hsa-miR-149-3p, hsa-miR-3609, hsa-miR-4754, hsa-miR-5003-5p, hsa-miR-4640-5p, hsa-miR-6740-5p, hsa-miR-4726-5p, hsa-let-7c-5p, hsa-miR-1237-5p, hsa-miR-4761-3p, hsa-miR-1183, hsa-let-7g-5p, hsa-miR-3926, hsa-miR-2467-3p, hsa-miR-516a-3p, hsa-miR-4433a-5p, hsa-miR-4530, hsa-let-7a-5p, hsa-let-7d-5p, hsa-miR-6130, hsa-miR-548n,
hsa-miR-6721-5p, hsa-miR-6764-5p, hsa-miR-877-5p, hsa-miR-548ah-5p, hsa-miR-6129, hsa-miR-5692a, hsa-miR-6756-5p, hsa-miR-504-5p, hsa-miR-6513-5p, hsa-miR-6771-3p, hsa-miR-320e, hsa-miR-4263, hsa-miR-302a-5p, hsa-miR-4284, hsa-miR-4632-5p, hsa-miR-4703-5p, hsa-miR-7106-5p, hsa-miR-302f, hsa-miR-4697-5p, hsa-miR-6766-5p, hsa-miR-4804-3p, hsa-miR-6851-3p, hsa-miR-576-5p, hsa-miR-3158-5p, hsa-miR-4436b-3p,
hsa-miR-4316, hsa-miR-1249-5p, hsa-miR-4537, hsa-miR-548s, hsa-miR-4500, hsa-miR-185-5p, hsa-miR-4727-3p, hsa-miR-6133, hsa-miR-4644, hsa-miR-3661, hsa-miR-148b-3p, hsa-miR-548t-3p, hsa-miR-299-5p, hsa-miR-3675-3p, hsa-miR-6873-5p, hsa-miR-194-5p, hsa-miR-6788-5p, hsa-miR-4695-5p, hsa-let-7i-5p, hsa-miR-3689c, hsa-miR-1910-3p, hsa-miR-5008-5p, hsa-miR-140-3p, hsa-miR-1-3p, hsa-miR-3612,
hsa-miR-1226-3p, hsa-miR-3942-5p, hsa-miR-218-5p, hsa-miR-3622a-5p, hsa-miR-6779-5p, hsa-miR-421, hsa-miR-4306, hsa-miR-3681-5p, hsa-miR-7843-5p, hsa-miR-1273h-5p, hsa-miR-3122, hsa-miR-4747-5p, hsa-miR-548az-5p, hsa-miR-6500-3p, hsa-miR-6849-5p, hsa-miR-6760-5p, hsa-miR-6832-3p, hsa-miR-4704-5p, hsa-miR-4739, hsa-miR-3689b-3p, hsa-miR-6731-5p, hsa-miR-1283, hsa-miR-30c-2-3p, hsa-miR-6515-5p, hsa-miR-6735-5p,
hsa-miR-5000-3p, hsa-miR-155-5p, hsa-miR-196b-5p, hsa-miR-4648, hsa-miR-98-5p, hsa-miR-3130-3p, hsa-miR-6516-5p, hsa-miR-15a-5p, hsa-miR-450a-1-3p, hsa-miR-4756-5p, hsa-miR-4722-5p, hsa-miR-744-5p, hsa-miR-4436a, hsa-miR-548t-5p, hsa-miR-7977, hsa-miR-3177-3p, hsa-miR-6086, hsa-miR-6848-5p, hsa-miR-6785-5p, hsa-miR-1286, hsa-miR-4510, hsa-miR-5196-5p, hsa-let-7e-5p, hsa-miR-4646-5p, hsa-miR-4728-5p,
hsa-miR-6886-3p, hsa-miR-95-5p, hsa-miR-6511a-5p, hsa-miR-204-3p, hsa-miR-4726-3p, hsa-miR-769-3p, hsa-miR-6840-3p, hsa-miR-5685, hsa-miR-4768-3p, hsa-miR-6878-5p, hsa-miR-4433b-5p, hsa-miR-24-3p, hsa-miR-665, hsa-let-7b-5p, hsa-miR-4458, hsa-miR-3689a-3p, hsa-miR-4720-3p, hsa-miR-6809-5p, hsa-miR-873-3p, hsa-miR-1226-5p, hsa-let-7f-5p, hsa-miR-6801-5p, hsa-miR-548aa, hsa-miR-6791-5p, hsa-miR-92a-1-5p,
hsa-miR-4755-3p, hsa-miR-887-5p, hsa-miR-631, hsa-miR-4257, hsa-miR-3913-5p, hsa-miR-4292, hsa-miR-26b-5p, hsa-miR-6843-3p, hsa-miR-4786-5p, hsa-miR-4690-3p, hsa-miR-6127, hsa-miR-455-3p, hsa-miR-9500, hsa-miR-377-5p, hsa-miR-3155b, hsa-miR-3678-3p, hsa-miR-6895-5p, hsa-miR-7162-5p, hsa-miR-6732-3p, hsa-miR-6883-5p, hsa-miR-513b-5p, hsa-miR-634, hsa-miR-196b-3p, hsa-miR-6879-5p, hsa-miR-4488,
hsa-miR-6077, hsa-miR-7847-3p, hsa-miR-92b-5p, hsa-miR-3147, hsa-miR-6848-3p, hsa-miR-1321, hsa-miR-516b-3p, hsa-miR-3613-3p
